Organism: Caenorhabditis elegans
Source: WormBase anatomy annotations

Genes expressed here (8):
- egl-18 (Putative transcription factor egl-18): WBPaper00004833
- elt-6 (Transcription factor elt-6): WBPaper00004833
- hlh-2 (Helix-loop-helix protein hlh-2): WBPaper00002826
- hnd-1 (Hand transcription factor 1): WBPaper00040986 | uncertain, WBPaper00006002
- lag-2 (Protein lag-2): WBPaper00002635
- med-1 (GATA-type domain-containing protein): WBPaper00004636
- nhr-2 (Nuclear hormone receptor family member nhr-2): uncertain, WBPaper00002779
- pha-4 (Defective pharyngeal development protein 4): WBPaper00040986; WBPaper00003134

Genes expressed here: WBPaper00040986 (26):
sdz-28, F16B12.6, mml-1, skr-8, his-72, pes-1, lin-13, isw-1, B0310.2, hlh-1, egl-27, hsp-3, aptf-4, sea-1, die-1, attf-2, lsy-27, sdc-2, tbx-35, tbx-11, ref-1, mep-1, hmg-1.2, ZK185.1, hmg-11,
ceh-36

Structure: MSapa
embryonic cell
Identifier: WBbt:0005898
Parent terms: is a embryonic cell
